# negative regulation of single stranded viral RNA replication via double stranded DNA intermediate

Organism: Bos taurus
Source: Gene Ontology annotations
Aspect: biological process
Evidence codes: IBA biological aspect of ancestor; IEA electronic annotation; ISS sequence or structural similarity

Any process that stops, prevents, or reduces the frequency, rate or extent of single stranded viral RNA replication via double stranded DNA intermediate.

Genes annotated directly (4):
- AICDA (activation induced cytidine deaminase): involved in, IBA
- APOBEC3H (apolipoprotein B mRNA editing enzyme catalytic subunit 3H): involved in, IBA
- HMGA2 (high mobility group AT-hook 2): involved in, ISS
- INPP5K (inositol polyphosphate-5-phosphatase K): involved in, IEA

Identifier: GO:0045869
Synonyms: down regulation of retroviral genome replication; down-regulation of retroviral genome replication; downregulation of retroviral genome replication; negative regulation of retroviral genome replication
Parent terms: is a negative regulation of viral genome replication; is a regulation of single stranded viral RNA replication via double stranded DNA intermediate; is a negative regulation of RNA biosynthetic process
Regulates: negatively regulates single stranded viral RNA replication via double stranded DNA intermediate
